# abdominal aortic aneurysm

Organism: Homo sapiens
Source: Harmonizome dataset GWASdb SNP-Phenotype Associations
Set type: phenotype
Association: gene-phenotype associations by manual GWAS curation
Measurement: genetic association by data aggregation from genome-wide association and other genetic association studies

An aortic aneurysm that is located_in the abdominal aorta. (Human Disease Ontology, DOID_7693)

Genes (15):
LDLR, SLC30A8, LRP1, DAB2IP, CDKN2B-AS1, TDRD10, MPPED2, GPC6, KCNIP3, RORA, IL6R, PGR, MYT1L, ZNF665, BMP4

Link: http://jjwanglab.org/gwasdb/gwasdb2/gwasdb2/go_trait/HP:0004953
